Gene list: ATF2 (part 2 of 3)
Species: Homo sapiens
Database: Harmonizome dataset ENCODE Transcription Factor Targets
Description: activating transcription factor 2. This gene encodes a transcription factor that is a member of the leucine zipper family of DNA binding proteins. The encoded protein has been identified as a moonlighting protein based on its ability to perform mechanistically distinct functions This protein binds to the cAMP-responsive element (CRE), an octameric palindrome. It forms a homodimer or a heterodimer with c-Jun and stimulates CRE-dependent transcription. This protein is also a histone acetyltransferase (HAT) that specifically acetylates histones H2B and H4 in vitro; thus it may represent a class of sequence-specific factors that activate transcription by direct effects on chromatin components. The encoded protein may also be involved in cell's DNA damage response independent of its role in transcriptional regulation. Several alternatively spliced transcript variants have been found for this gene [provided by RefSeq, Jan 2014] (NCBI Entrez Gene Database, 1386)
Link: http://www.ncbi.nlm.nih.gov/gene/1386
Set type: transcription factor
Association: target gene-transcription factor associations by binding of transcription factor near transcription start site of gene
Measurement: transcription factor DNA-binding by ChIP-seq

Genes, continued:
HIF1A-AS2 HIF1AN HIGD1A HIGD2A HIGD2B HIKESHI HILPDA HINFP HINT1 HINT2 HINT3 HIP1 HIP1R HIPK1 HIPK3 HIRA HIRIP3 HIVEP1 HIVEP2 HKDC1 HLA-DQA1 HLA-E HLA-H HLF HLTF
HLX HM13 HMBOX1 HMBS HMCES HMG20A HMGA1 HMGB1 HMGB2 HMGCL HMGCR HMGCS1 HMGN1 HMGN2 HMGN3 HMGN4 HMGN5 HMGXB3 HMGXB4 HMMR HMOX1 HMOX2 HMSD HMX3 HNF1B
HNRNPA0 HNRNPA1 HNRNPA1L2 HNRNPA1P10 HNRNPA2B1 HNRNPA3 HNRNPAB HNRNPC HNRNPD HNRNPDL HNRNPF HNRNPH1 HNRNPH2 HNRNPH3 HNRNPK HNRNPL HNRNPLL HNRNPR HNRNPU HNRNPUL1 HNRNPUL2 HNRNPUL2-BSCL2 HOMER1 HOMER2 HOMER3
HOMEZ HOOK2 HOXC10 HOXC4 HOXC5 HOXC6 HP1BP3 HPCA HPD HPDL HPS3 HPS4 HPS5 HPSE2 HRAS HROB HS1BP3 HS2ST1 HS3ST3A1 HSBP1L1 HSCB HSD11B1L HSD17B11 HSD17B12 HSD17B14
HSD17B4 HSD17B7 HSD3B7 HSD3BP4 HSDL2 HSF2BP HSH2D HSP90AA1 HSP90AB1 HSP90B1 HSPA13 HSPA14 HSPA2 HSPA4 HSPA4L HSPA5 HSPA6 HSPA8 HSPA9 HSPB1 HSPB6 HSPB8 HSPBAP1 HSPBP1 HSPD1
HSPE1 HSPE1-MOB4 HSPH1 HTR3A HTR5A HTRA2 HTT HTT-AS HUS1 HUWE1 HYAL2 HYAL3 HYCC1 HYCC2 HYI HYOU1 HYPK IAH1 IARS1 IBA57 IBTK ICA1L ICAM1 ICAM2 ICAM3
ICAM4 ICE1 ICE2 ICOSLG ID1 ID2 ID3 IDE IDH1 IDH2 IDH3A IDH3B IDH3G IDI1 IDS IER2 IER3 IER5 IER5L IFFO1 IFI16 IFI27L1 IFI27L2 IFI30 IFIH1
IFIT1 IFIT2 IFIT3 IFIT5 IFITM1 IFITM2 IFNAR1 IFNAR2 IFNGR1 IFNLR1 IFRD2 IFT122 IFT140 IFT172 IFT20 IFT22 IFT27 IFT38 IFT43 IFT46 IFT52 IFT56 IFT57 IFT70A IFT70B
IFT74 IFT80 IFT81 IFTAP IGDCC3 IGDCC4 IGF1 IGF2BP1 IGF2BP2 IGF2BP3 IGF2R IGFBP2 IGFBP4 IGFBP5 IGFBP6 IGFLR1 IGHMBP2 IGSF8 IK IKBIP IKBKB IKBKE IKZF2 IKZF3 IKZF5
IL10 IL10RA IL10RB IL11RA IL12A IL12RB1 IL15 IL17A IL18BP IL1RN IL21R IL22RA2 IL23A IL23R IL27RA IL2RA IL2RB IL2RG IL32 IL3RA IL4 IL40 IL4I1 IL4R IL5RA
IL6 IL6R IL6ST IL7 IL7R ILDR1 ILF2 ILF3 ILK ILRUN IMMP1L IMMP2L IMMT IMP3 IMP4 IMPA1 IMPA2 IMPACT IMPDH2 INAFM1 INAVA ING1 ING2 ING3 ING4
ING5 INHBE INIP INKA1 INKA2 INO80 INO80B INO80B-WBP1 INO80C INO80D INO80E INPP5A INPP5B INPP5D INPP5F INPP5J INPP5K INPPL1 INSC INSIG1 INSIG2 INSM2 INSR INSYN2B INTS1
INTS10 INTS12 INTS13 INTS14 INTS15 INTS2 INTS3 INTS4 INTS5 INTS6 INTS6L INTS7 INTS8 INTS9 INVS IP6K1 IP6K2 IPCEF1 IPMK IPO11 IPO13 IPO4 IPO7 IPO8 IPO9
IPPK IQCB1 IQCC IQCH IQCK IQGAP2 IQSEC1 IRAG1-AS1 IRAG2 IRAK1BP1 IRAK3 IRAK4 IREB2 IRF1 IRF2 IRF2BP1 IRF2BP2 IRF2BPL IRF3 IRF4 IRF5 IRF6 IRF7 IRF8 IRF9
IRGM IRGQ IRX2 IRX2-DT IRX5 ISCA1 ISCU ISG15 ISG20 ISG20L2 ISL2 ISOC2 IST1 ISY1 ISY1-RAB43 ITCH ITFG2 ITGA3 ITGA4 ITGA5 ITGA6 ITGAL ITGAV ITGAX ITGB1
ITGB1BP1 ITGB1BP2 ITGB2 ITGB3 ITGB3BP ITGB5 ITGB7 ITGB8 ITM2C ITPA ITPK1-AS1 ITPKB ITPKC ITPR1 ITPR2 ITPRIPL1 ITSN1 ITSN2 IVL IVNS1ABP IWS1 IZUMO1 IZUMO2 IZUMO4 JADE1
JADE2 JAG1 JAGN1 JAK2 JAK3 JARID2 JDP2 JKAMP JMJD1C JMJD4 JMJD6 JMJD7 JMJD7-PLA2G4B JMJD8 JMY JOSD1 JOSD2 JPT1 JPX JRK JRKL JUN JUNB JUND JUP
KANSL1L KANSL2 KANSL3 KARS1 KAT2B KAT5 KAT6A KAT6B KAT7 KAT8 KATNA1 KATNB1 KATNIP KAZALD1 KAZN KBTBD2 KBTBD3 KBTBD4 KBTBD6 KBTBD7 KBTBD8 KCMF1 KCNA1 KCNA2 KCNB1
KCNC2 KCNC3 KCND1 KCND2 KCNE1 KCNG3 KCNH1 KCNH4 KCNH8 KCNJ4 KCNK12 KCNK15 KCNK5 KCNMB2 KCNN2 KCNN4 KCNQ5 KCNT2 KCTD10 KCTD11 KCTD13 KCTD14 KCTD15 KCTD16 KCTD18
KCTD19 KCTD2 KCTD20 KCTD21 KCTD5 KCTD7 KCTD8 KCTD9 KDM1A KDM1B KDM2A KDM2B KDM3A KDM3B KDM4A KDM4B KDM4C KDM4D KDM5A KDM5B KDM5C KDM6A KDM7A KDM8 KDSR
KEAP1 KGD4 KHDC4 KHDRBS1 KHK KHNYN KHSRP KIAA0232 KIAA0319L KIAA0513 KIAA0586 KIAA0753 KIAA0825 KIAA0930 KIAA1143 KIAA1191 KIAA1328 KIAA1586 KIAA1958 KICS2 KIF11 KIF13A KIF14 KIF15 KIF18A
KIF18B KIF1A KIF1B KIF20A KIF20B KIF21A KIF22 KIF24 KIF27 KIF2A KIF2C KIF3A KIF3B KIF3C KIF5B KIF5C KIF9 KIFAP3 KIFBP KIFC2 KIN KISS1R KL KLC1 KLC2
KLC4 KLF10 KLF11 KLF12 KLF13 KLF15 KLF16 KLF17 KLF6 KLF7 KLF9 KLHDC10 KLHDC2 KLHDC3 KLHDC4 KLHDC7A KLHDC8B KLHDC9 KLHL11 KLHL12 KLHL15 KLHL17 KLHL18 KLHL20 KLHL21
KLHL22 KLHL23 KLHL27 KLHL28 KLHL32 KLHL4 KLHL5 KLHL6 KLHL7 KLHL8 KLK8 KLKP1 KLLN KLRD1 KLRG2 KMO KMT2A KMT2C KMT2D KMT2E KMT5A KMT5B KMT5C KNL1 KNOP1
KNSTRN KNTC1 KPNA1 KPNA2 KPNA3 KPNA4 KPNA5 KPNA6 KPNB1 KPTN KRABD5 KRAS KRCC1 KRI1 KRIT1 KRR1 KRT10-AS1 KRT18 KRT19 KRT8 KRTAP21-3 KRTCAP2 KSR1 KSR2 KTI12
KXD1 KYAT1 KYAT3 L1CAM L1TD1 L2HGDH L3HYPDH L3MBTL2 LACC1 LACTB2 LAD1 LAGE3 LAMA2 LAMC1 LAMC2 LAMC3 LAMP1 LAMP3 LAMP5 LAMTOR1 LAMTOR2 LAMTOR3 LAMTOR4 LAMTOR5 LANCL2
LAP3 LAPTM4A LAPTM4B LAPTM5 LARGE2 LARP1B LARP4 LARP6 LARP7 LARS1 LARS2 LAS1L LASP1 LAT2 LATS1 LATS2 LAX1 LBH LBR LCA5 LCA5L LCAT LCE3E LCK LCLAT1
LCMT2 LCOR LCORL LCP1 LCP2 LCTL LDAH LDB1 LDB2 LDHA LDHB LDLR LEKR1 LEMD2 LEMD3 LENG1 LENG8 LENG9 LEO1 LEPR LEPROT LEPROTL1 LETM1 LETM2 LETMD1
LGALS1 LGALS14 LGALS17A LGALS2 LGI4 LGMN LHB LHFPL1 LHFPL4 LIAS LIG3 LIG4 LILRB1 LILRB4 LIMD1 LIMD2 LIME1 LIMK2 LIMS1 LIN28A LIN28B LIN37 LIN52 LIN54 LIN7C
LINC00111 LINC00114 LINC00115 LINC00173 LINC00235 LINC00240 LINC00265 LINC00273 LINC00309 LINC00324 LINC00336 LINC00339 LINC00426 LINC00466 LINC00467 LINC00471 LINC00494 LINC00515 LINC00526 LINC00612 LINC00652 LINC00862 LINC01011 LINC01465 LINC01547
LINC01600 LINC01816 LINC02389 LINC02872 LINC02909 LINC03033 LINC03040 LINC03042 LINGO1 LINS1 LIPG LIPN LIPT1 LIPT2 LITAF LLGL1 LLGL2 LLPH LMAN2 LMAN2L LMBR1 LMBRD1 LMBRD2 LMCD1 LMF2
LMNA LMNB1 LMNTD2 LMO2 LMOD1 LMTK2 LNP1 LNPEP LNX1 LNX2 LOC100128164 LOC100128239 LOC100128398 LOC100128531 LOC100128573 LOC100128682 LOC100129034 LOC100129046 LOC100129083 LOC100129361 LOC100129518 LOC100129917 LOC100129931 LOC100130093 LOC100130451
LOC100130691 LOC100130880 LOC100130950 LOC100130987 LOC100130992 LOC100131289 LOC100131496 LOC100131564 LOC100131655 LOC100131691 LOC100132352 LOC100132356 LOC100132891 LOC100133315 LOC100134868 LOC100192426 LOC100268168 LOC100270746 LOC100270804 LOC100271832 LOC100272217 LOC100287015 LOC100287042 LOC100287944 LOC100288069
LOC100288181 LOC100288748 LOC100288842 LOC100288846 LOC100288911 LOC100289230 LOC100289361 LOC100289495 LOC100289511 LOC100289561 LOC100294362 LOC100499194 LOC100499484 LOC100499489 LOC100505549 LOC100505622 LOC100505658 LOC100505666 LOC100506083 LOC100506178 LOC100506207 LOC100506469 LOC100506548 LOC100506713 LOC100506746
LOC100506801 LOC100506804 LOC100507053 LOC100507217 LOC100507250 LOC100507346 LOC100507373 LOC100507462 LOC100507501 LOC100507557 LOC100507564 LOC100507577 LOC100507600 LOC100630918 LOC100630923 LOC100652768 LOC143666 LOC145783 LOC148413 LOC148709 LOC149950 LOC150776 LOC152225 LOC153684 LOC155060
LOC256880 LOC283194 LOC283335 LOC283710 LOC284009 LOC284023 LOC284080 LOC284648 LOC284837 LOC285847 LOC286059 LOC286190 LOC286359 LOC286367 LOC339529 LOC339593 LOC339803 LOC339807 LOC339874 LOC344967 LOC374443 LOC389247 LOC391322 LOC400927 LOC400958
LOC401463 LOC440028 LOC440600 LOC440700 LOC441242 LOC554206 LOC63930 LOC643339 LOC643542 LOC643770 LOC644145 LOC644656 LOC644961 LOC645513 LOC646626 LOC646862 LOC646903 LOC647323 LOC648987 LOC652276 LOC653486 LOC727710 LOC728024 LOC728175 LOC728392
LOC728613 LOC728743 LOC728752 LOC729739 LOC730101 LOC730668 LOC731424 LOC81691 LOC91450 LOH12CR2 LONP1 LONP2 LONRF1 LOXHD1 LOXL3 LPAR1 LPAR2 LPAR3 LPAR5 LPCAT3 LPCAT4 LPIN2 LPIN3 LPP LPP-AS2
LPXN LRAT LRATD2 LRBA LRCH1 LRCH3 LRCH4 LRFN2 LRFN4 LRFN5 LRIF1 LRIG1 LRIG2 LRIG3 LRP10 LRP12 LRP6 LRP8 LRPPRC LRR1 LRRC10B LRRC14 LRRC23 LRRC24 LRRC27
LRRC28 LRRC34 LRRC36 LRRC37A3 LRRC3C LRRC40 LRRC41 LRRC43 LRRC46 LRRC47 LRRC49 LRRC4C LRRC56 LRRC57 LRRC58 LRRC59 LRRC61 LRRC73 LRRC8A LRRC8B LRRC8D LRRCC1 LRRFIP2 LRRIQ3 LRRK2
LRRN1 LRRTM3 LRSAM1 LRTOMT LRWD1 LSG1 LSM1 LSM10 LSM11 LSM14A LSM3 LSM4 LSM5 LSM6 LSM7 LSP1 LSR LTA4H LTAP1 LTB4R LTB4R2 LTN1 LTO1 LTV1 LUC7L
LUC7L2 LUC7L3 LUZP1 LUZP2 LUZP6 LXN LY6E LY6E-DT LY75 LY75-CD302 LY86 LY9 LY96 LYL1 LYN LYPLA1 LYPLA2 LYPLAL1 LYRM1 LYRM2 LYRM4 LYRM7 LYSET LYSMD1 LYSMD3
LYSMD4 LYST LZIC LZTFL1 LZTR1 LZTS2 M6PR MACC1 MACIR MACROD1 MAD1L1 MAD2L1 MAD2L1BP MAD2L2 MADCAM1 MADD MAEA MAF MAF1 MAFF MAFG MAFG-AS1 MAGED1 MAGEF1 MAGI1
MAGOH MAGOHB MAGT1 MAIP1 MAK MAK16 MAL2 MALAT1 MALSU1 MALT1 MAMDC2 MAML1 MAML2 MAMSTR MAN1A1 MAN1A2 MAN1B1 MAN2A1 MAN2A2 MAN2B1 MAN2C1 MANBA MANBAL MANF MAOA
MAP10 MAP1A MAP1B MAP1LC3B MAP1LC3B2 MAP1LC3C MAP2K1 MAP2K2 MAP2K5 MAP2K6 MAP2K7 MAP3K1 MAP3K10 MAP3K11 MAP3K12 MAP3K13 MAP3K14 MAP3K20 MAP3K3 MAP3K4 MAP3K5 MAP3K6 MAP3K7 MAP3K8 MAP3K9
MAP4 MAP4K1 MAP4K5 MAP6D1 MAP7 MAP7D1 MAP9 MAPDA MAPK1 MAPK13 MAPK14 MAPK1IP1L MAPK3 MAPK6 MAPK7 MAPK8IP3 MAPK9 MAPKAPK5 MAPKAPK5-AS1 MAPKBP1 MAPRE1 MAPRE3 MAPT MARCHF1 MARCHF11
MARCHF3 MARCHF4 MARCHF5 MARCHF6 MARCHF7 MARCKS MARCKSL1 MARF1 MARK2 MARK3 MARS1 MARS2 MAST2 MAST3 MASTL MAT2A MAT2B MATCAP1 MATCAP2 MATN2 MATR3 MAU2 MAVS MAX MAZ
MB21D2 MBD1 MBD2 MBD3 MBD4 MBD5 MBD6 MBIP MBLAC1 MBLAC2 MBNL1 MBNL2 MBOAT1 MBOAT7 MBP MBTD1 MBTPS1 MBTPS2 MC1R MCAM MCAT MCC MCCC1 MCCC2 MCCD1
MCEE MCF2L2 MCFD2 MCL1 MCM10 MCM2 MCM3 MCM3AP MCM4 MCM5 MCM6 MCM7 MCM8 MCMBP MCOLN1 MCOLN2 MCPH1 MCRIP1 MCRS1 MCTS1 MCTS2 MCUB MCUR1 MDC1 MDH1
MDH1B MDH2 MDK MDM2 MDM4 MDN1 MDP1 MDS2 ME1 MEA1 MEAF6 MEAK7 MECR MED1 MED10 MED11 MED12L MED13 MED14 MED15 MED16 MED17 MED18 MED19 MED20
MED21 MED22 MED23 MED24 MED25 MED26 MED28 MED29 MED30 MED31 MED4 MED6 MED7 MED8 MED9 MEF2A MEF2D MEGF8 MEGF9 MEIG1 MEIS2 MELTF MELTF-AS1 MEMO1 MEPCE
METAP1 METAP1D METAP2 METTL1 METTL13 METTL14 METTL15 METTL16 METTL17 METTL18 METTL21A METTL23 METTL25 METTL25B METTL26 METTL2A METTL2B METTL3 METTL4 METTL5 METTL6 METTL8 METTL9 MEX3A MEX3B
MEX3C MEX3D MFAP1 MFAP3 MFAP3L MFGE8 MFN1 MFN2 MFNG MFSD1 MFSD11 MFSD2A MFSD8 MGA MGAT1 MGAT2 MGAT5 MGC45800 MGC72080 MGLL MGME1 MGP MGRN1 MGST1 MGST3
MIA-RAB4B MIA2 MIAT MIB2 MICAL1 MICALL2 MICOS10 MICOS10-NBL1 MICOS13 MICU1 MICU2 MID1IP1 MIDEAS MIDN MIEF1 MIEF2 MIEN1 MIER1 MIF MIF4GD MIGA1 MIIP MIMS1 MINDY1 MINDY2
MINDY3 MINDY4 MINK1 MINPP1 MIPEP MIR100HG MIR106B MIR1181 MIR1204 MIR1207 MIR1208 MIR1226 MIR1229 MIR124-1 MIR124-3 MIR1245A MIR1245B MIR1248 MIR1257 MIR1260B MIR128-1 MIR1281 MIR1282 MIR1286 MIR1292
MIR1304 MIR130A MIR135B MIR138-2 MIR141 MIR142 MIR146A MIR148A MIR148B MIR150 MIR153-1 MIR1538 MIR1539 MIR155HG MIR17 MIR17HG MIR181A2HG MIR181C MIR181D MIR183 MIR18A MIR1908 MIR191 MIR1915 MIR1915HG
MIR196A1 MIR19A MIR19B1 MIR200C MIR205 MIR205HG MIR20A MIR21 MIR2110 MIR22 MIR223 MIR22HG MIR23A MIR23AHG MIR24-2 MIR25 MIR27A MIR2861 MIR302A MIR302B MIR302C MIR302D MIR3064 MIR30E MIR3124
MIR3143 MIR3150A MIR3150B MIR3153 MIR3158-1 MIR3158-2 MIR3175 MIR3178 MIR3184 MIR3187 MIR3188 MIR3190 MIR3191 MIR3193 MIR320A MIR320B2 MIR320C1 MIR339 MIR3529 MIR3610 MIR3613 MIR3648-1 MIR3651 MIR3652 MIR3654
MIR3655 MIR3656 MIR365A MIR3660 MIR3661 MIR3662 MIR3665 MIR3667HG MIR367 MIR3678 MIR3680-1 MIR3687-1 MIR378D2 MIR3912 MIR3913-1 MIR3913-2 MIR3917 MIR3918 MIR3925 MIR3928 MIR3944 MIR3945 MIR3960 MIR3975 MIR423
MIR425 MIR4258 MIR4265 MIR4278 MIR4281 MIR4285 MIR4321 MIR4322 MIR4323 MIR4420 MIR4426 MIR4434 MIR4437 MIR4439 MIR4442 MIR4449 MIR4453 MIR4453HG MIR4454 MIR4462 MIR4470 MIR4471 MIR4472-2 MIR4482 MIR4488
MIR4492 MIR4493 MIR4497 MIR4498 MIR4505 MIR4513 MIR4515 MIR4519 MIR4521 MIR4522 MIR4523 MIR4526 MIR4530 MIR4531 MIR4638 MIR4645 MIR4647 MIR4651 MIR4658 MIR4659A MIR4659B MIR4665 MIR4674 MIR4678 MIR4687
MIR4690 MIR4697 MIR4707 MIR4708 MIR4716 MIR4724 MIR4726 MIR4727 MIR4729 MIR4733 MIR4734 MIR4736 MIR4738 MIR4741 MIR4745 MIR4749 MIR4751 MIR4754 MIR4757 MIR4767 MIR4774 MIR4781 MIR4784 MIR4801 MIR484
MIR5047 MIR548C MIR548Z MIR554 MIR564 MIR567 MIR589 MIR611 MIR612 MIR615 MIR620 MIR623 MIR632 MIR636 MIR638 MIR639 MIR641 MIR658 MIR659 MIR663A MIR663B MIR7-2 MIR7-3 MIR7-3HG MIR759
MIR760 MIR766 MIR885 MIR9-1 MIR9-2 MIR92A1 MIR92B MIR93 MIR933 MIR935 MIR96 MIRLET7D MIRLET7I MIS12 MIS18BP1 MISO1 MITD1 MIX23 MKKS MKLN1 MKNK2 MKRN1 MKRN2 MLEC MLF2
MLH1 MLH3 MLLT10 MLLT11 MLLT3 MLLT6 MLST8 MLX MLXIP MLXIPL MMAA MMAB MMACHC MMADHC MMD MMGT1 MMP10 MMP15 MMP16 MMP19 MMP23B MMP25 MMP9 MMS19 MMS22L
MMUT MNAT1 MND1 MNDA MNMIP1 MNS1 MNT MOAP1 MOB1A MOB1B MOB3A MOB3B MOB4 MOCS3 MOGAT2 MOGS MOK MON1A MON1B MON2 MORC2 MORC3 MORF4L1 MORF4L2 MOSPD3
MOV10 MPC1 MPC2 MPDU1 MPEG1 MPHOSPH10 MPI MPLKIP MPND MPP2 MPPE1 MPRIP MPV17 MPV17L2 MPZL3 MRE11 MREG MRFAP1 MRFAP1L1 MRGPRF MRM1 MRM3 MRNIP MROH8 MRPL1
MRPL10 MRPL11 MRPL12 MRPL13 MRPL14 MRPL15 MRPL16 MRPL17 MRPL18 MRPL19 MRPL2 MRPL20 MRPL21 MRPL22 MRPL24 MRPL27 MRPL28 MRPL3 MRPL30 MRPL32 MRPL33 MRPL34 MRPL35 MRPL36 MRPL38
MRPL39 MRPL4 MRPL40 MRPL42 MRPL43 MRPL44 MRPL45 MRPL45P2 MRPL46 MRPL47 MRPL48 MRPL49 MRPL50 MRPL51 MRPL52 MRPL53 MRPL54 MRPL55 MRPL57 MRPL58 MRPL9 MRPS10 MRPS11 MRPS12 MRPS14
MRPS15 MRPS16 MRPS17 MRPS18C MRPS2 MRPS21 MRPS22 MRPS23 MRPS24 MRPS25 MRPS26 MRPS27 MRPS28 MRPS30 MRPS31 MRPS33 MRPS34 MRPS35 MRPS5 MRPS7 MRRF MRTFA MRTO4 MS4A1 MS4A6A
MS4A7 MSANTD2 MSANTD4 MSC MSGN1 MSH2 MSH3 MSH4 MSH6 MSI2 MSL1 MSL2 MSL3 MSMO1 MSRA MST1 MST1P2 MST1R MSTO1 MSTO2P MSX1 MT2A MTA2 MTA3 MTAP
MTARC2 MTBP MTCH1 MTCL1 MTCL3 MTDH MTERF1 MTERF3 MTERF4 MTF1 MTF2 MTFP1 MTFR1 MTFR1L MTFR2 MTG1 MTG2 MTHFD1 MTHFD1L MTHFD2 MTHFD2L MTHFR MTHFS MTHFSD MTIF2
MTIF3 MTM1 MTMR1 MTMR12 MTMR14 MTMR2 MTMR4 MTMR6 MTMR8 MTMR9 MTMR9LP MTNAP1 MTO1 MTOR MTPN MTR MTRES1 MTREX MTRF1 MTRF1L MTRFR MTRR MTTP MTURN MTX1
MTX2 MTX3 MUC1 MUC17 MUS81 MUTYH MVB12A MVD MVK MVP MX2 MXD1 MXD3 MXI1 MYADM MYB MYBBP1A MYBL1 MYBL2 MYBPC2 MYC MYCBP MYCBP2 MYCL MYCN
MYCNOS MYD88 MYEF2 MYG1 MYH10 MYH15 MYH7B MYH9 MYL12A MYL12B MYL5 MYL6 MYL6B MYLIP MYLK-AS1 MYNN MYO18A MYO19 MYO1B MYO1D MYO1E MYO1G MYO3B MYO7A MYO9A
MYO9B MYORG MYRF-AS1 MYSM1 MZB1 MZF1 MZT1 MZT2A MZT2B N4BP1 N4BP2 N4BP2L1 N4BP2L2 N4BP3 NAA15 NAA16 NAA20 NAA25 NAA35 NAA38 NAA40 NAA50 NAA60 NAA80 NAB2
NABP1 NABP2 NACA NACC1 NADK NADK2 NAE1 NAF1 NAGA NAGK NAGLU NAGPA NAIF1 NAMPT NANOS1 NANP NANS NAP1L1 NAP1L4 NAPA NAPEPLD NAPSA NAPSB NARF NARS1
NARS2 NASP NAT10 NAT14 NAT16 NAT9 NAV1 NAXD NAXE NBAS NBEAL1 NBEAL2 NBN NBPF1 NBPF10 NBPF15 NBR1 NBR2 NCALD NCAM1 NCAPD2 NCAPD3 NCAPG NCAPG2 NCAPH
NCAPH2 NCBP1 NCBP2 NCBP3 NCDN NCEH1 NCF2 NCF4 NCK1 NCK2 NCKAP1L NCKAP5L NCKIPSD NCLN NCOA2 NCOA3 NCOA4 NCOA5 NCOA7 NCOR1 NCOR2 NCR2 NCRUPAR NCSTN NDC1
NDC80 NDE1 NDEL1 NDFIP1 NDFIP2 NDOR1 NDRG3 NDST2 NDUFA1 NDUFA10 NDUFA11 NDUFA12 NDUFA13 NDUFA2 NDUFA5 NDUFA6 NDUFA7 NDUFA9 NDUFAB1 NDUFAF1 NDUFAF2 NDUFAF3 NDUFAF4 NDUFAF5 NDUFAF6
NDUFAF7 NDUFB1 NDUFB10 NDUFB11 NDUFB2 NDUFB3 NDUFB4 NDUFB5 NDUFB6 NDUFB7 NDUFB9 NDUFC1 NDUFC2 NDUFC2-KCTD14 NDUFS1 NDUFS3 NDUFS4 NDUFS5 NDUFS6 NDUFS7 NDUFV1 NDUFV3 NEAT1 NEBL NECAB3
NECAP1 NECAP2 NECTIN1 NECTIN2 NEDD1 NEDD4L NEDD8 NEDD8-MDP1 NEDD9 NEFH NEFM NEIL2 NEK1 NEK10 NEK11 NEK2 NEK4 NEK6 NEK7 NEK8 NEK9 NELFA NELFB NELFCD NEMF
NEMP1 NEMP2 NEO1 NES NETO2 NEU1 NEU3 NEURL2 NEURL4 NEUROD4 NEUROG2 NEUROG3 NEXMIF NF1 NF2 NFAT5 NFATC2 NFATC2IP NFATC3 NFATC4 NFE2L1 NFE2L2 NFE2L3 NFIA NFIB
NFIC NFKB1 NFKB2 NFKBIA NFKBIB NFKBID NFKBIE NFKBIL1 NFKBIZ NFS1 NFU1 NFX1 NFXL1 NFYA NFYB NFYC NGDN NGLY1 NGRN NHEJ1 NHLRC1 NHLRC2 NHLRC3 NHLRC4 NHP2
NHSL3 NIBAN1 NIBAN3 NICN1 NID1 NIF3L1 NIFK NIN NINJ1 NIP7 NIPA1 NIPA2 NIPAL1 NIPAL3 NIPBL NIPSNAP1 NIPSNAP3A NIT1 NKAP NKAPD1 NKAPP1 NKG7 NKIRAS1 NKIRAS2 NKRF
NKTR NKX1-2 NKX2-6 NKX6-1 NLE1 NLGN3 NLK NLRC3 NLRX1 NMB NMBR NMD3 NME1 NME1-NME2 NME2 NME3 NME6 NME7 NMI NMNAT1 NMNAT2 NMRAL1 NMRK2 NMT1 NMT2
NNT NOA1 NOAZFP NOB1 NOC2L NOC3L NOC4L NOCT NOD1 NOD2 NODAL NOL10 NOL11 NOL12 NOL4 NOL6 NOL7 NOL8 NOL9 NOLC1 NOM1 NOP10 NOP14 NOP14-AS1 NOP16
NOP2 NOP53 NOP56 NOP58 NOP9 NOSIP NOTCH1 NOTCH2NLA NOXA1 NOXO1 NPAS4 NPAT NPC1 NPDC1 NPHS1 NPLOC4 NPM1 NPM3 NPPC NPR1 NPRL2 NPRL3 NPTN NPY1R NQO1
NR1D1 NR1D2 NR1H2 NR1H3 NR2C1 NR2C2 NR2C2AP NR2E1 NR2F1 NR2F6 NR3C1 NR4A1 NR4A2 NR4A3 NR6A1 NRARP NRAS NRBF2 NRBP1 NRDC NRDE2 NRF1 NRG2 NRIP1 NRN1
NRN1L NRROS NRSN2 NRXN1 NRXN2 NRXN3 NSA2 NSD1 NSD2 NSD3 NSFL1C NSL1 NSMCE1 NSMCE2 NSMCE3 NSMCE4A NSMF NSRP1 NSUN2 NSUN3 NSUN4 NSUN5 NSUN6 NSUN7 NT5C
NT5C2 NT5C3A NT5DC1 NT5DC2 NT5E NT5M NTAN1 NTHL1 NTMT1 NTMT2 NTRK1 NTRK3 NTS NTSR2 NUB1 NUBP1 NUBP2 NUBPL NUCB1 NUCB2 NUCKS1 NUCLEOLIN NUDCD1 NUDCD2 NUDCD3
NUDT15 NUDT16 NUDT16L1 NUDT17 NUDT18 NUDT19 NUDT2 NUDT21 NUDT22 NUDT3 NUDT4 NUDT4B NUDT5 NUDT6 NUDT7 NUDT8 NUDT9 NUF2 NUFIP1 NUFIP2 NUMA1 NUMB NUMBL NUP107 NUP133
NUP153 NUP155 NUP160 NUP188 NUP205 NUP210 NUP210L NUP214 NUP35 NUP37 NUP42 NUP43 NUP54 NUP58 NUP62 NUP85 NUP88 NUP93 NUP98 NUS1 NUSAP1 NUTF2 NVL NWD1 NXF1
NXT1 NXT2 NYAP1 NYX OARD1 OAS1 OAS2 OASL OAZ1 OAZ2 OAZ3 OBI1 OCEL1 OCIAD1 OCIAD2 OCLN ODAD1 ODAD3 ODAD4 ODC1 ODF2 ODF2L ODR4 OFD1 OGA
OGDH OGFOD1 OGFOD2 OGFOD3 OGG1 OGT OIP5 OIP5-AS1 OLA1 OLFM2 OLFML3 OLIG2 OLIG3 OLMALINC OMA1 OPA1 OPA3 OPRL1 OPTN OR2L13 OR2T1 OR4D11 OR6K3 ORAI1 ORAI2
ORAI3 ORC1 ORC2 ORC3 ORC4 ORC5 ORC6 ORMDL1 ORMDL2 ORMDL3 OS9 OSBP OSBP2 OSBPL11 OSBPL1A OSBPL2 OSBPL3 OSBPL7 OSBPL8 OSBPL9 OSCP1 OSER1 OSGEP OSGEPL1 OSGIN2
OSM OSR2 OST4 OSTC OTUB1 OTUD3 OTUD4 OTUD5 OTUD6B OTUD7B OTULIN OTX2 OVCA2 OXA1L OXCT1 OXLD1 OXNAD1 OXR1 OXSM OXSR1 OXTR P2RX4 P2RY1 P2RY10 P2RY11
P2RY12 P2RY8 P3H1 P3H3 P3H4 P4HA1 P4HB P4HTM PA2G4 PA2G4P4 PAAF1 PABIR1 PABIR3 PABPC1 PABPC1L PABPC4 PABPN1 PACC1 PACRG PACRGL PACS1 PACSIN2 PACSIN3 PADI6 PAF1
PAFAH1B2 PAFAH1B3 PAFAH2 PAGR1 PAICS PAIP1 PAIP2 PAIP2B PAK1 PAK1IP1 PAK2 PAK4 PALB2 PALD1 PALM2AKAP2 PALS1 PAM PAM16 PAMR1 PAN2 PAN3 PAN3-AS1 PANK1 PANK2 PANK3
PANK4 PANX1 PAPOLA PAPOLG PAPSS2 PAQR4 PAQR8 PARD6A PARK7 PARL PARM1 PARN PARP1 PARP10 PARP12 PARP14 PARP15 PARP2 PARP4 PARP9 PARPBP PARS2 PARVA PARVG PASK
PATL1 PATZ1 PAWR PAX5 PAX9 PAXBP1 PAXBP1-AS1 PAXIP1 PBDC1 PBK PBLD PBRM1 PBX1 PBX2 PBX3 PBXIP1 PC PCBD2 PCBP1 PCBP1-AS1 PCBP2 PCCA PCCB PCDH1 PCDH12
PCDH17 PCDH8 PCDH9 PCDHAC1 PCDHB14 PCDHB2 PCDHGA10 PCDHGA11 PCDHGB7 PCDHGC3 PCF11 PCGF1 PCID2 PCIF1 PCK2 PCM1 PCMT1 PCMTD1 PCNA PCNA-AS1 PCNP PCNX3 PCNX4 PCOLCE PCOLCE2
PCOTH PCSK2 PCSK5 PCSK7 PCYOX1 PCYOX1L PCYT1A PDAP1 PDCD1 PDCD10 PDCD11 PDCD1LG2 PDCD2 PDCD4 PDCD6 PDCD6IP PDCL PDCL3 PDE12 PDE1B PDE3A PDE3B PDE4A PDE4DIP PDE6D
PDE7A PDE7B PDE8A PDF PDHB PDHX PDIA3 PDIA4 PDIA6 PDIK1L PDK1 PDK2 PDLIM1 PDLIM3 PDLIM5 PDLIM7 PDP1 PDP2 PDRG1 PDS5A PDS5B PDSS2 PDXK PDZD8 PEA15
PEAK1 PEBP1 PEF1 PELI1 PELI3 PELP1 PEMT PER1 PER2 PERP PET100 PET117 PEX1 PEX11B PEX11G PEX12 PEX13 PEX14 PEX16 PEX2 PEX26 PEX3 PEX39 PEX5L PEX6
PEX7 PFAS PFDN2 PFDN4 PFDN5 PFKFB2 PFKFB4 PFKL PFKM PFKP PFN1 PFN2 PFN3 PFN4 PGAM1 PGAM2 PGAM5 PGAP1 PGAP2 PGAP3 PGAP4 PGBD1 PGBD2 PGBD4 PGD
PGGT1B PGK1 PGLS PGM2 PGM2L1 PGM3 PGPEP1 PGRMC2 PGS1 PHACTR4 PHAX PHB1 PHB2 PHC1 PHC3 PHF1 PHF10 PHF11 PHF12 PHF13 PHF14 PHF19 PHF20 PHF21B PHF23
PHF24 PHF5A PHF7 PHF8 PHGDH PHIP PHKG2 PHLDA1 PHLDA2 PHLDB1 PHLPP1 PHOSPHO1 PHOSPHO2 PHOSPHO2-KLHL23 PHOX2A PHPT1 PHRF1 PHTF1 PHTF2 PHYH PHYHIPL PI4K2A PI4K2B PI4KA PI4KB
PIAS1 PIAS2 PIAS4 PIBF1 PICALM PICK1 PIDD1 PIERCE1 PIEZO2 PIF1 PIGB PIGC PIGF PIGG PIGK PIGL PIGM PIGN PIGO PIGS PIGT PIGU PIGV PIGW PIGX
PIGY PIH1D1 PIH1D2 PIK3AP1 PIK3C3 PIK3CA PIK3CD PIK3CD-AS1 PIK3CG PIK3IP1 PIK3R1 PIK3R2 PIK3R3 PIK3R4 PIK3R6 PIKFYVE PILRA PILRB PIM1 PIM2 PIM3 PIN1 PINK1 PINX1 PIP4K2B
PIP4K2C PIP4P1 PIP5K1A PIP5K1B PIP5KL1 PIPOX PISD PITHD1 PITPNC1 PITPNM1 PITRM1 PJA2 PJVK PKD2L2 PKDCC PKDREJ PKIA PKIB PKIG PKM PKMYT1 PKN2 PKN3 PKNOX2 PKP4
PLA1A PLA2G12A PLA2G4C PLA2G6 PLAA PLAAT2 PLAAT4 PLAG1 PLAGL1 PLAU PLCB4 PLCD3 PLCG1 PLCG2 PLCXD2 PLD3 PLD4 PLD6 PLEC PLEK PLEKHA1 PLEKHA2 PLEKHA3 PLEKHA5 PLEKHA8
PLEKHA8P1 PLEKHB1 PLEKHB2 PLEKHF2 PLEKHG1 PLEKHG2 PLEKHG7 PLEKHH1 PLEKHH3 PLEKHJ1 PLEKHM3 PLEKHO1 PLGRKT PLIN2 PLIN3 PLK1 PLK2 PLK3 PLK4 PLOD1 PLOD3 PLPBP PLPP1 PLPP2 PLPP3
PLPP5 PLPP6 PLRG1 PLS1 PLSCR1 PLTP PLXDC1 PLXDC2 PLXNB1 PLXNC1 PM20D2 PMAIP1 PMCH PMEPA1 PMF1 PMF1-BGLAP PMFBP1 PMM2 PMPCA PMPCB PMS1 PMS2 PMS2P1 PMS2P3 PMS2P4
PMVK PNISR PNKD PNKP PNMA1 PNMA2 PNMA5 PNN PNO1 PNP PNPLA4 PNPLA5 PNPLA6 PNPLA8 PNPO PNPT1 PNRC1 PNRC2 POC1A POC1B POC1B-GALNT4 POC5 PODXL PODXL2 POFUT3
POFUT4 POGK POGLUT1 POGLUT2 POGLUT3 POGZ POLA1 POLA2 POLB POLD1 POLD2 POLD3 POLD4 POLDIP2 POLDIP3 POLE POLE2 POLE3 POLE4 POLG POLG2 POLH POLI POLK POLL
POLM POLQ POLR1A POLR1B POLR1C POLR1D POLR1E POLR1F POLR1G POLR1H POLR2A POLR2B POLR2C POLR2D POLR2E POLR2F POLR2G POLR2H POLR2I POLR2J4 POLR2K POLR2L POLR2M POLR3A POLR3B
POLR3C POLR3D POLR3E POLR3F POLR3G POLR3GL POLR3H POLR3K POLRMT POM121 POM121C POMK POMP POMT1 POMT2 PON2 POP1 POP4 POP5 POP7 POR POT1 POU2AF1 POU2F1 POU2F2
POU2F3 POU3F3 POU4F2 PPA1 PPA2 PPAN PPAN-P2RY11 PPARD PPARGC1B PPAT PPCDC PPCS PPFIA3 PPFIBP1 PPFIBP2 PPHLN1 PPIA PPIB PPID PPIEL PPIF PPIG PPIH PPIL1 PPIL2
PPIL3 PPIL4 PPIL6 PPM1A PPM1B PPM1D PPM1G PPM1H PPM1K PPM1M PPM1N PPME1 PPOX PPP1CA PPP1CB PPP1CC PPP1R12A PPP1R12B PPP1R12C PPP1R13L PPP1R14B PPP1R15A PPP1R15B PPP1R16B PPP1R2
PPP1R21 PPP1R27 PPP1R35 PPP1R37 PPP1R3B PPP1R3E PPP1R3F PPP1R7 PPP1R8 PPP1R9B PPP2CA PPP2CB PPP2R1A PPP2R1B PPP2R2A PPP2R3B PPP2R3C PPP2R5A PPP2R5B PPP2R5E PPP3CB PPP3CC PPP3R1 PPP4C PPP4R2
PPP4R3A PPP4R3B PPP5C PPP6C PPP6R1 PPP6R2 PPP6R3 PPRC1 PPT1 PPTC7 PPWD1 PQBP1 PRADC1 PRAF2 PRC1 PRCC PRCP PRDM1 PRDM10 PRDM10-DT PRDM14 PRDM15 PRDM5 PRDM8 PRDX1
PRDX2 PRDX3 PRDX5 PRELID1 PRELID3A PRELID3B PREPL PRH1-PRR4 PRICKLE4 PRIM1 PRIM2 PRIMPOL PRKAB1 PRKAB2 PRKACA PRKAG1 PRKAR1A PRKAR1B PRKCD PRKCE PRKCH PRKCI PRKCSH PRKCZ PRKD2
PRKDC PRKN PRKRA PRKRIP1 PRLHR PRMT1 PRMT2 PRMT2IP PRMT3 PRMT5 PRMT6 PRMT7 PRMT9 PRND PROB1 PROCA1 PROM1 PRORP PRORSD1P PROSER1 PROSER3 PROX1 PRP4K PRPF18 PRPF19
PRPF3 PRPF31 PRPF38A PRPF38B PRPF39 PRPF4 PRPF40A PRPF40B PRPF6 PRPSAP1 PRPSAP2 PRR11 PRR12 PRR14 PRR14L PRR19 PRR7 PRRC1 PRRC2C PRRG2 PRRG4 PRRT2 PRRT3 PRSS27 PRSS30P
PRSS48 PRSS50 PRTFDC1 PRUNE1 PRUNE2 PRXL2A PSAP PSAT1 PSCA PSD PSD3 PSD4 PSEN1 PSENEN PSIP1 PSMA1 PSMA2 PSMA3 PSMA3-AS1 PSMA4 PSMA5 PSMA6 PSMA7 PSMB1 PSMB10
PSMB2 PSMB3 PSMB4 PSMB5 PSMB6 PSMB7 PSMB8 PSMC1 PSMC2 PSMC3 PSMC3IP PSMC4 PSMC5 PSMD1 PSMD11 PSMD12 PSMD13 PSMD14 PSMD2 PSMD3 PSMD4 PSMD5 PSMD6 PSMD7 PSMD8
PSMD9 PSME1 PSME2 PSME3 PSME3IP1 PSME4 PSMG1 PSMG3 PSMG4 PSORS1C2 PSPC1 PSPH PSRC1 PSTK PTAR1 PTBP1 PTBP3 PTCD1 PTCD2 PTCD3 PTDSS1 PTDSS2 PTEN PTGES2 PTGES3
PTGR2 PTGR3 PTK2 PTK2B PTK6 PTK7 PTMA PTMS PTOV1 PTP4A1 PTP4A2 PTPA PTPN1 PTPN11 PTPN12 PTPN14 PTPN2 PTPN21 PTPN22 PTPN23 PTPN4 PTPN6 PTPN7 PTPRC PTPRCAP
PTPRF PTPRG PTPRK PTPRS PTPRU PTRH1 PTRH2 PTRHD1 PTS PTX3 PUDP PUF60 PUM1 PUM3 PURA PURB PUS10 PUS3 PUS7 PUS7L PUSL1 PVRIG PVT1 PWP1 PWP2
PWWP2A PXDN PXMP2 PXT1 PYCARD PYCR1 PYCR2 PYCR3 PYGM PYGO2 PYM1 PYROXD1 QKI QPCTL QPRT QRICH1 QRSL1 QSER1 QTRT1 QTRT2 R3HCC1 R3HCC1L R3HDM1 RAB10 RAB11A
RAB11B RAB11FIP1 RAB12 RAB13 RAB14 RAB18 RAB1A RAB1B RAB20 RAB21 RAB23 RAB24 RAB25 RAB27A RAB28 RAB2A RAB2B RAB30 RAB32 RAB33A RAB33B RAB34 RAB35 RAB37 RAB39A
RAB39B RAB3A RAB3GAP1 RAB3GAP2 RAB3IP RAB40C RAB43 RAB4B RAB4B-EGLN2 RAB5A RAB5B RAB5C RAB5IF RAB6A RAB7A RAB8A RAB8B RABAC1 RABEP2 RABEPK RABGAP1 RABGAP1L RABGEF1 RABGGTA RABGGTB
